Gene list: tibial bowing
Species: Homo sapiens
Database: Harmonizome dataset HPO Gene-Disease Associations
Description: A bending or abnormal curvature of the tibia. (Human Phenotype Ontology, HP_0002982)
Link: http://compbio.charite.de/hpoweb/showterm?id=HP:0002982
Set type: phenotype
Association: gene-phenotype associations by mapping disease genes to disease phenotypes
Measurement: association by data aggregation

Genes (20):
CHST3 CLCN5 COL10A1 COL1A1 COL1A2 CYP27B1 CYP2R1 FLNA FLNB MMP13 P3H1 PCNT PCYT1A PHEX SETBP1 SHOX SLC34A3 SMOC1 SOX9 VDR
